Relations of Homo sapiens RTP5 in curated interaction databases, through Pathway Commons

RTP5 interacts with ACTN2 (IntAct/BioGRID) [PMID 25416956, 31515488, 32296183]; ACTN3 (IntAct/BioGRID) [PMID 32296183]; AKAP8L (IntAct/BioGRID) [PMID 32296183]; APOC1 (IntAct/BioGRID) [PMID 32296183]; ASPG (IntAct/BioGRID) [PMID 32296183]; BEND5 (IntAct/BioGRID) [PMID 25416956]; BPIFA1 (IntAct/BioGRID) [PMID 32296183]; CALCOCO2 (IntAct/BioGRID) [PMID 25416956, 32296183]; CARD9 (IntAct/BioGRID) [PMID 25416956]; CBY2 (IntAct/BioGRID) [PMID 25416956]; CIDEB (IntAct/BioGRID) [PMID 32296183]; COG6 (IntAct/BioGRID) [PMID 32296183]; DOCK8 (IntAct/BioGRID) [PMID 25416956]; EIF3F (IntAct/BioGRID) [PMID 32296183]; FGF14 (IntAct/BioGRID) [PMID 32296183]; GOLGA2 (IntAct/BioGRID) [PMID 25416956]; GOLGA6L9 (IntAct/BioGRID) [PMID 32296183]; HNRNPK (IntAct/BioGRID) [PMID 25416956, 32296183]; HSF2BP (IntAct/BioGRID) [PMID 32296183]; HSPE1 (IntAct/BioGRID) [PMID 30021884]; KIFAP3 (IntAct/BioGRID) [PMID 32296183]; KRT27 (IntAct/BioGRID) [PMID 32296183]; KRT31 (IntAct/BioGRID) [PMID 32296183]; KRT33B (IntAct/BioGRID) [PMID 32296183]; KRT34 (IntAct/BioGRID) [PMID 32296183].
RTP5 interacts with KRT40 (IntAct/BioGRID) [PMID 25416956]; KRT86 (IntAct/BioGRID) [PMID 32296183]; KRTAP19-5 (IntAct/BioGRID) [PMID 32296183]; KRTAP6-2 (IntAct/BioGRID) [PMID 32296183]; LZTS2 (IntAct/BioGRID) [PMID 25416956]; MDFI (IntAct/BioGRID) [PMID 25416956, 32296183]; MIPOL1 (IntAct/BioGRID) [PMID 25416956]; MIS18A (IntAct/BioGRID) [PMID 32296183]; MKRN3 (IntAct/BioGRID) [PMID 32296183]; MTUS2 (IntAct/BioGRID) [PMID 25416956, 32296183]; NFKBID (IntAct/BioGRID) [PMID 32296183]; PDE4DIP (IntAct/BioGRID) [PMID 25416956]; PNMA1 (IntAct/BioGRID) [PMID 25416956, 32296183]; PNMA2 (IntAct/BioGRID) [PMID 25416956]; PSMA3 (IntAct/BioGRID) [PMID 25416956]; PSMA6 (IntAct/BioGRID) [PMID 25416956]; PSTPIP1 (IntAct/BioGRID) [PMID 25416956, 32296183]; RBPMS (IntAct/BioGRID) [PMID 25416956]; RINT1 (IntAct/BioGRID) [PMID 25416956]; ROCK2 (IntAct) [PMID 30413785]; ROPN1 (IntAct/BioGRID) [PMID 25416956, 32296183]; SERTAD3 (IntAct/BioGRID) [PMID 32296183]; SP100 (IntAct/BioGRID) [PMID 25416956, 32296183]; SPDL1 (IntAct/BioGRID) [PMID 25416956]; STAT3 (IntAct) [PMID 30413785].
RTP5 interacts with TRAF1 (IntAct/BioGRID) [PMID 25416956]; TRIM23 (IntAct/BioGRID) [PMID 25416956]; TSGA10 (IntAct/BioGRID) [PMID 25416956]; USHBP1 (IntAct/BioGRID) [PMID 32296183].